Organism: Homo sapiens
Source: Enrichr library Rare Diseases GeneRIF ARCHS4 Predictions
Set type: genes associated with a disease
Resource: https://www.ncbi.nlm.nih.gov/gene/about-generif

Genes (200):
LASP1, ANPEP, CTSB, HDLBP, PC, ITGB5, ITIH4, UGT2B7, CYFIP1, LAMP1, CFB, EPS8L2, SERPIND1, NDST1, APOC4-APOC2, TMEM176A, IER3, TNS3, PLXNB2, ABCD1, CTSL, SERPINF2, MGAT4B, PLAUR, RAB7B,
PCK1, TRIP10, CYP4F2, SRC, MGAT1, PSAP, NAGLU, CREG1, TF, SEPHS2, DRAM1, APOC2, CTSZ, POR, SLC22A1, SLC38A3, SLC22A7, A1CF, MAT1A, C1QC, BHMT2, PAH, SNX9, APOC3, CYP27A1,
OGFR, SERPINC1, ITIH1, SPSB1, TMEM63B, MST1, FLVCR2, RAB20, ADH6, FCGRT, HEXB, P4HB, TSPAN4, MVP, C4A, GNS, ORM2, SLC15A3, TOM1, LHFPL2, C1QA, SEC61A1, FTCD, GAA, MAN2B1,
ALDH4A1, SDS, BCL3, F7, LAMB2, HPN, SRXN1, UGT1A4, PFKFB3, TMBIM1, AGXT, ENTPD5, GRINA, ALB, SERINC2, PCK2, DPP4, PLG, G6PC1, CTSA, H6PD, MOGS, PXDC1, C5, GM2A,
ABCB4, NINJ1, HPR, PLCB3, NECTIN2, F2, MYO1D, EPHX1, CERS2, HAO1, FAM20C, GRN, ARHGEF11, SLC16A3, OTC, SLC28A1, MYO1C, SQOR, SERPINA4, CHMP4B, TICAM1, AMBP, GJB1, BAAT, ARHGEF10L,
TGOLN2, UGT2B10, DPYS, C8A, MMP14, SLC39A7, CTSD, TNIP1, HGD, METRNL, CEBPB, SLC39A14, CYP2C18, ASL, SERPINA1, F11, GLYCTK, SDF4, SEC16B, C2, ANGPTL3, PRODH2, ABCG8, APOC1, IL13RA1,
OAF, LRP10, NR1H3, VTN, CPB2, SLCO2B1, ICAM1, SLCO1B1, ACSM5, ORM1, ZC3H12A, KNG1, CHAD, ANG, CYP2C9, SPHK1, PROC, NUCB1, C1S, ITIH3, SURF4, CD68, NIBAN2, FTL, OSGIN1,
SLC2A2, APOA5, STEAP3, C1R, ATRN, ZDHHC5, MMP19, NR1H4, FURIN, SLC12A4, RAB5C, APOH, ASGR2, MAPKAPK2, ACP2, TMEM127, PPARD, RRBP1, SELENOP, ISY1-RAB43, FABP1, C3, ATP13A3, FGL1, LRP1

Set: Rickets
